protein binding (part 6 of 61)
Homo sapiens, Gene Ontology annotations

Binding to a protein.

Identifier: GO:0005515
Synonyms: protein amino acid binding
Parent terms: is a binding
Child terms with annotated genes: SNARE binding (98); opsonin binding (21); complement binding (25); farnesylated protein binding (1); G-protein alpha-subunit binding (31); fibronectin binding (29); p53 binding (71); opsin binding (5); dystroglycan binding (12); signaling receptor binding (1356); calmodulin binding (123); lamin binding (17); profilin binding (12); beta-catenin binding (105); cytoskeletal protein binding (962); transcription factor binding (592); Wnt-protein binding (31); growth factor binding (128); enzyme binding (2112); protein domain specific binding (603); cytokine binding (142); clathrin binding (47); cyclin binding (32); hemoglobin binding (9); GTP-dependent protein binding (24); beta-2-microglobulin binding (11); kininogen binding (2); heat shock protein binding (133); translation initiation factor binding (33); G-protein beta-subunit binding (24); G-protein gamma-subunit binding (2); haptoglobin binding (2); ubiquitin-like protein binding (112); copper-dependent protein binding (2); GTPase activating protein binding (12); apolipoprotein binding (18); very-low-density lipoprotein particle binding (5); inhibin binding (4); nodal binding (6); co-receptor binding (13); histone binding (172); identical protein binding (2226); X11-like protein binding (1); ATP-dependent protein binding (7); SMC family protein binding (1); laminin binding (25); proteoglycan binding (40); angiostatin binding (4); phosphatidylinositol 3-kinase binding (27); insulin binding (5); insulin receptor substrate binding (13); transmembrane transporter binding (148); S100 protein binding (14); alpha-catenin binding (11); gamma-catenin binding (12); dynein light chain binding (9); dynein heavy chain binding (14); dynein intermediate chain binding (37); TRAIL binding (5); SMAD binding (79)
Aspect: molecular function
Further genes annotated only to more specific terms: 1014
Evidence codes: IDA direct assay; IMP mutant phenotype; IPI physical interaction; ISS sequence or structural similarity; TAS traceable author statement

Genes annotated directly, continued:
- TCOF1: enables, IPI with ARRB2 PMID:17620599; IPI with ARRB1 PMID:17620599; IPI with SRPK2 PMID:23602568; IPI with NBN PMID:25064736; 8 more
- HACE1: enables, IPI with RAC1 (occurs in ruffle membrane) PMID:22614015; IPI with OPTN PMID:25026213; IPI with RAB4A PMID:32296183
- TEX48: enables, IPI with MESD PMID:32296183; IPI with FNDC3B PMID:32296183; IPI with ZNF441 PMID:32296183
- FBP1: enables, IPI with PFKFB1 PMID:10222032; IPI with FXR2 PMID:16189514; IPI with BIN1 PMID:16275660; IPI with HIF1A PMID:25043030; 10 more
- PARD6B: enables, IPI with PRKCI PMID:11260256; IPI with CDC42 PMID:11260256; IPI with RAC1 PMID:11260256; IPI with PRKCZ PMID:11260256; 47 more
- EEF1B2: enables, IPI with EEF1G PMID:16169070; IPI with EEF1G PMID:16189514; IPI with EEF1G PMID:25416956; IPI with HTT PMID:25959826; 6 more
- RSRC2: enables, IPI with SRPK2 PMID:23602568; IPI with TRIM23 PMID:25416956; IPI with GOLGA2 PMID:25416956; IPI with RINT1 PMID:25416956; 36 more
- DEFB1: enables, IPI with CCR6 PMID:25122636; IPI with ASPH PMID:32296183
- LRRC59: enables, IPI with CNIH1 PMID:32296183; IPI with AQP1 PMID:32296183; IPI with TMBIM6 PMID:32296183; IPI with EDDM3B PMID:32296183; 12 more
- ARL6IP1: enables, IPI with FXR2 PMID:16189514; IPI with INPP5K PMID:16189514; IPI with FXR2 PMID:19060904; IPI with SNX1 PMID:21516116; 95 more
- ENDOD1: enables, IPI with VSNL1 PMID:32296183; IPI with SLC19A2 PMID:33961781; IPI with SLC19A2 PMID:40355756
- PSMC3: enables, IPI with ATXN1 PMID:16713569; IPI with UniProtKB:P03255-1 PMID:16763564; IPI with PSMD4 PMID:16990800; IPI with PSMD9 PMID:19490896; 37 more
- PPP2R3B (protein phosphatase 2 regulatory subunit B''beta): enables, IPI with DUSP12 PMID:21516116; IPI with DUSP12 PMID:25416956; IPI with NOD2 PMID:27812135; IPI with HGS PMID:32296183; 2 more
- SRARP (steroid receptor associated and regulated protein): enables, IPI with NRF1 PMID:32296183; IPI with QRICH1 PMID:32296183; IPI with FNDC3B PMID:32296183; IPI with BANP PMID:32296183; 2 more
- GPN3: enables, IPI with GPN1 PMID:21768307; IPI with GPN1 (occurs in nucleus; occurs in cytoplasm) PMID:25241168; IPI with GTPBP2 PMID:32296183; IPI with GPN1 (occurs in nucleus; occurs in cytoplasm) PMID:33961781; 1 more
- FSHB (follicle stimulating hormone subunit beta): enables, IPI with CGA PMID:11222739; IPI with CGA PMID:15662415; IPI with CGA PMID:22802634
- GUSBP1: enables, IPI with FGFR3 PMID:16169070; IPI with UniProtKB:G5E9A7 PMID:32814053; IPI with GSN PMID:32814053; IPI with ADRB2 PMID:32814053; 5 more
- KPRP: enables, IPI with FHL3 PMID:27107012; IPI with TNS2 PMID:27107012; IPI with EHF PMID:28514442; IPI with FCHO1 PMID:32296183; 104 more
- FADS6: enables, IPI with CYSRT1 PMID:32296183; IPI with TTPA PMID:32296183; IPI with ARFIP2 PMID:32296183; IPI with UBASH3A PMID:32296183; 16 more
- SGCA (sarcoglycan alpha): enables, IPI with SGTA PMID:21516116; IPI with SGTA PMID:25416956; IPI with SGTA PMID:25910212; IPI with SGTA PMID:26871637; 5 more
- DCAF13: enables, IPI with ESR1 PMID:28068668; IPI with DDB1 PMID:30111536
- PPIC: enables, IPI with SGTA PMID:25416956; IPI with BANP PMID:25416956; IPI with UBAP1 PMID:25416956; IPI with UBQLN1 PMID:25416956; 6 more
- BMP2: enables, IPI with BMPR1A PMID:10881198; IPI with BMPR1A PMID:15064755; IPI with UniProtKB:P27038 PMID:16672363; IPI with BMPR1A PMID:16672363; 24 more
- ZC3H10: enables, IPI with RBPMS PMID:16189514; IPI with ATXN1 PMID:16713569; IPI with DAZAP2 PMID:19060904; IPI with ATXN1 PMID:23275563; 38 more
- ANO9: enables, IPI with DLG1 PMID:21525870; IPI with DLG1 PMID:24550280; IPI with PLEKHF2 PMID:32296183
- ZNF550: enables, IPI with REL PMID:25416956
- MAP2K5: enables, IPI with MAP3K3 PMID:14743216; IPI with GRB2 PMID:17474147; IPI with MEF2C PMID:18588859; IPI with MAPK7 PMID:18588859; 26 more
- PARP2: enables, IPI with HMGN2 PMID:21812934; IPI with FKBP3 PMID:21812934; IPI with APLF PMID:21812934; IPI with STAC PMID:21812934; 6 more
- FAM221A: enables, IPI with HOXA1 PMID:21653829; IPI with CYSRT1 PMID:32296183; IPI with NOTCH2NLC PMID:32296183; IPI with HOXA1 PMID:32296183; 13 more
- PHF23: enables, IPI with LRSAM1 PMID:25484098; IPI with KLF11 PMID:32814053; IPI with HRAS PMID:32814053; IPI with GSN PMID:32814053; 5 more
- TSPAN18: enables, IPI with FITM2 PMID:28514442; IPI with ORAI1 PMID:30573509; IPI with FITM2 PMID:33961781
- ZNF689: enables, IPI with HMGN1 PMID:33468658; IPI with HMGN3 PMID:33468658
- KLRD1: enables, IPI with HLA-E PMID:18083576; IPI with KLRC1 PMID:18083576; IPI with KLRC2 PMID:18083576; IPI with KLRC1 PMID:18448674; 5 more
- ATP6V0B: enables, IPI with GLP1R PMID:23864651; IPI with GPR42 PMID:32296183; IPI with APOD PMID:32296183; IPI with SLC2A5 PMID:32296183; 18 more
- TRAK1: enables, IPI with KIF5C PMID:15644324; IPI with RHOT2 PMID:16630562; IPI with RHOT1 PMID:16630562; IPI with HGS PMID:18675823; 14 more
- CHMP4C: enables, IPI with PDCD6IP PMID:14505570; IPI with CHMP4A PMID:14505570; IPI with CHMP4B PMID:14505570; IPI with VPS4A PMID:14505570; 9 more
- PPP2CA: enables, IPI with RELA PMID:11591705; IPI with AKT1 PMID:11839802; IPI with UniProtKB:Q61249 PMID:12963337; IPI with PPP2R5C PMID:1328865; 126 more
- GABRG1: enables, IPI with OPTN PMID:32814053
- CYB561D2: enables, IPI with PGRMC2 PMID:32296183; IPI with COQ9 PMID:32296183; IPI with CLDN7 PMID:32296183; IPI with CD79A PMID:32296183; 13 more
- ZNF17 (zinc finger protein 17): enables, IPI with GOLGA6L9 PMID:32296183; IPI with YJU2B PMID:32296183; IPI with SET PMID:32296183; IPI with MTUS2 PMID:32296183; 8 more
- EIF2AK1: enables, IPI with HSP90AB1 PMID:22939624; IPI with HSPA8 PMID:29568061; IPI with HSPA8 PMID:31273097; IPI with DELE1 PMID:32132706; 2 more
- FADD: enables, IPI with PEA15 PMID:10442631; IPI with MYD88 PMID:10880445; IPI with TRADD PMID:11112409; IPI with MBD4 PMID:12702765; 73 more
- GABBR1: enables, IPI with GABBR2 PMID:16724110; IPI with NSF PMID:16724110; IPI with NCK1 PMID:17474147; IPI with MAX PMID:20195357; 9 more
- TGFB1: enables, IPI with UniProtKB:Q90998 PMID:10092230; IPI with TGFBR3 PMID:10746731; IPI with UniProtKB:Q90ZK6 PMID:10885742; IPI with LTBP1 (occurs in fibroblast) PMID:10930463; 61 more
- LARS1: enables, IPI with RARS1 PMID:16055448; IPI with RPTOR PMID:22424946; IPI with RRAGD PMID:22424946; IPI with RARS1 PMID:28514442; 1 more
- DEFB129: enables, IPI with TMED8 PMID:32296183
- ID4 (inhibitor of DNA binding 4): enables, IPI with NCK1 PMID:17474147; IPI with SPRED1 PMID:32814053
- LMBR1L (limb development membrane protein 1 like): enables, IPI with LCN1 PMID:11287427; IPI with SCGB1A1 PMID:16423471; IPI with UniProtKB:P02754 PMID:17991420; IPI with LRP6 PMID:31073040; 8 more
- TUBB4A: enables, IPI with NR4A1 PMID:20195357; IPI with LRRK2 PMID:24275654; IPI with LRRK2 PMID:31046837
- PPIL4: enables, IPI with PAX6 PMID:32296183; IPI with DLG2 PMID:32296183
- INHA: contributes to, IPI with ACVR2A PMID:10746731; IPI with TGFBR3 PMID:10746731 | enables, IPI with INHBB PMID:12697670; IPI with SIAH1 PMID:25416956; IPI with INHBA PMID:2575216; IPI with SIAH1 PMID:25910212
- KRTAP6-2: enables, IPI with UniProtKB:A0A087WSW0 PMID:32296183; IPI with ZBTB32 PMID:32296183; IPI with UniProtKB:A2BDE7 PMID:32296183; IPI with VPS37C PMID:32296183; 176 more
- OPRD1: enables, IPI with GPRASP1 PMID:15086532; IPI with UniProtKB:P11607 PMID:20528919; IPI with ATP2A2 PMID:20528919; IPI with CANX PMID:20528919; 9 more
- NAIP: enables, IPI with TAB1 PMID:11865055; IPI with APAF1 PMID:21371431
- GJD3: enables, IPI with TJP1 PMID:12154091
- PLEKHA4: enables, IPI with UniProtKB:Q5ZXN6 PMID:29433439; IPI with MEI4 PMID:32296183; IPI with KLHL12 PMID:32296183
- PMAIP1: enables, IPI with BAX PMID:15705586; IPI with MCL1 (occurs in membrane) PMID:15901672; IPI with MCL1 (occurs in membrane) PMID:20085765; IPI with MCL1 (occurs in membrane) PMID:21132008; 6 more
- GSTA5: enables, IPI with GSTA2 PMID:28514442; IPI with GSTA2 PMID:32296183; IPI with TEX9 PMID:32296183; IPI with GSTA2 PMID:33961781; 1 more
- PDE6D (phosphodiesterase 6D): enables, IPI with HRAS PMID:11980706; IPI with UniProtKB:Q9D0J4 PMID:11980706; IPI with ARL3 PMID:16169070; IPI with ARL15 PMID:16169070; 30 more
- TTYH1: enables, IPI with GPR37 PMID:28298427; IPI with TMEM60 PMID:32296183; IPI with PRPF40A PMID:32814053; IPI with LAMP2 PMID:32814053; 1 more
- PDZK1: enables, IPI with CFTR (occurs in cytoplasm) PMID:12471024; IPI with CLCN3 PMID:12471024; IPI with CLCN3 (occurs in cytoplasm) PMID:12471024; IPI with SLC22A12 PMID:15304510; 447 more
- FUT7: enables, IPI with CXCL9 PMID:32296183; IPI with CTXN3 PMID:32296183
- MARCHF3: enables, IPI with DLG1 PMID:24550280; IPI with FATE1 PMID:32296183; IPI with APOL2 PMID:32296183; IPI with UBE2K PMID:32814053; 20 more
- VEGFB: enables, IPI with UniProtKB:Q3V5L4 PMID:11122379; IPI with UniProtKB:Q3V5L4 PMID:19483306; IPI with KLHL12 PMID:32296183; IPI with KLHL12 PMID:40205054
- USP38: enables, IPI with PRKCA PMID:32814053; IPI with YWHAG PMID:32814053; IPI with SETDB1 PMID:32814053; IPI with LMO3 PMID:32814053; 1 more
- NAV1: enables, IPI with KRT31 PMID:25416956; IPI with GCC1 PMID:25416956; IPI with DISC1 PMID:31413325; IPI with KRT31 PMID:32296183; 7 more
- BRF2: enables, IPI with JUP PMID:28514442; IPI with JUP PMID:33961781
- CLRN2: enables, IPI with CLDN5 PMID:32296183; IPI with NEMP1 PMID:32296183; IPI with KLRC1 PMID:32296183; IPI with STOM PMID:32296183; 8 more
- ETV6: enables, IPI with HDAC9 PMID:12590135; IPI with NTAQ1 PMID:25416956; IPI with AP1M1 PMID:25416956; IPI with UniProtKB:A0A0S2Z4M1 PMID:26871637; 4 more
- CEP85: enables, IPI with UniProtKB:Q9WMX2-PRO_0000037548 PMID:18985028; IPI with TERF1 PMID:21044950; IPI with NEK2 PMID:26220856; IPI with STIL PMID:29712910; 6 more
- TIMM50: enables, IPI with RAF1 PMID:12620389; IPI with ARAF PMID:12620389; IPI with TIMM23 PMID:15044455; IPI with RAF1 PMID:25852190; 3 more
- ITPRID2: enables, IPI with YWHAG PMID:20936779; IPI with YWHAE PMID:20936779; IPI with YWHAQ PMID:21988832; IPI with YWHAQ PMID:28514442; 16 more
- INTU: enables, IPI with NPHP4 PMID:26644512; IPI with DAAM1 PMID:26644512; IPI with FUZ PMID:27173435; IPI with FUZ PMID:33961781
- GNL3L: enables, IPI with LDOC1 PMID:16189514; IPI with TERT PMID:19487455; IPI with TERF1 PMID:19487455; IPI with MDM2 PMID:21132010; 16 more
- MAP3K20 (mitogen-activated protein kinase kinase kinase 20): enables, IPI with PKN1 PMID:12761180; IPI with SFN PMID:15778465; IPI with ZNF567 PMID:16189514; IPI with ZNF567 PMID:21516116; 18 more
- PIGP: enables, IPI with PIGA PMID:10944123; IPI with PIGA PMID:16162815; IPI with ITGAM PMID:32296183; IPI with PTPN1 PMID:32296183; 18 more
- AQP5 (aquaporin 5): enables, IPI with MDFI PMID:16189514; IPI with MDFI PMID:19060904; IPI with HNRNPK PMID:25416956; IPI with KRT31 PMID:25416956; 2 more
- SPX: enables, IPI with MRM1 PMID:32296183
- SULF2: enables, IPI with LGALS3BP PMID:38825040
- IMPDH1: enables, IPI with PIAS2 PMID:32296183; IPI with IMPDH2 PMID:32296183; IPI with RNF4 PMID:32296183; IPI with UBE2I PMID:32296183; 2 more
- LTBP4: enables, IPI with FBN1 PMID:12429738; IPI with FBN1 PMID:19349279; IPI with FBN2 PMID:20855508; IPI with CACNA1A PMID:21078624; 3 more
- YARS2: enables, IPI with FAM9B PMID:25416956; IPI with AGTRAP PMID:32296183
- ATP5MC3: enables, IPI with TMEM70 PMID:33753518; IPI with TMEM242 PMID:33753518
- PTPRN: enables, IPI with SPTBN4 PMID:11086001; IPI with PTPRT PMID:16273344; IPI with PPIA PMID:16273344; IPI with PTPRS PMID:16273344; 15 more
- IRS1: enables, IPI with PHIP PMID:11018022; IPI with PIK3R1 PMID:11403293; IPI with PIK3R1 PMID:11416002; IPI with UniProtKB:P62994 PMID:11694516; 29 more
- RNF115: enables, IPI with RAB7A PMID:16925951; IPI with UBE2D1 PMID:19690564; IPI with UBE2D3 PMID:19690564; IPI with UBE2D2 PMID:19690564; 19 more
- SLC50A1: enables, IPI with SDCBP PMID:32296183; IPI with MTERF3 PMID:32296183; IPI with SMG9 PMID:32296183
- ZBED8: enables, IPI with METTL21A PMID:21516116; IPI with NAB2 PMID:25416956; IPI with NAB2 PMID:31515488; IPI with METTL21A PMID:31515488; 5 more
- SOX14: enables, IPI with NAIF1 PMID:25416956; IPI with NAIF1 PMID:31515488; IPI with CRX PMID:32296183; IPI with FOXH1 PMID:32296183; 13 more
- ASNSD1: enables, IPI with SNTB1 PMID:30126976; IPI with SCRIB PMID:30126976; IPI with PDZK1 PMID:33961781; IPI with GRID2IP PMID:36115835; 21 more
- RELL1: enables, IPI with PLSCR1 PMID:22052202; IPI with TREX1 PMID:32296183
- KAZALD1: enables, IPI with KLF11 PMID:32814053; IPI with BAG6 PMID:32814053
- COL2A1: enables, IPI with KEAP1 PMID:32296183; IPI with HIP1 PMID:32814053; IPI with PRPF40A PMID:32814053; IPI with GSN PMID:32814053; 7 more
- NME1: enables, IPI with PRUNE1 PMID:10602478; IPI with TERF1 PMID:11701125; IPI with UniProtKB:Q61097 PMID:15684389; IPI with NME4 PMID:16189514; 37 more
- E4F1 (E4F transcription factor 1): enables, IPI with RBL2 PMID:10869426; IPI with HDAC1 PMID:12730668; IPI with UniProtKB:Q64770 PMID:12730668; IPI with RASSF1 PMID:14729613; 4 more
- NEK2: enables, IPI with CEP250 PMID:10880350; IPI with MAD1L1 PMID:14978040; IPI with NEK11 (occurs in nucleus) PMID:15161910; IPI with NEK11 (occurs in nucleus; occurs in nucleolus) PMID:15161910; 17 more
- SLC43A1: enables, IPI with BACH2 PMID:32296183
- BRIX1: enables, IPI with HNRNPU (occurs in nucleus) PMID:26496610; IPI with EBNA1BP2 PMID:28514442; IPI with RPL13 (occurs in nucleus) PMID:30021884; IPI with HNRNPU (occurs in nucleus) PMID:30021884; 4 more
- IFNLR1 (interferon lambda receptor 1): enables, IPI with IFNL1 PMID:12469119; IPI with IL10RB PMID:12483210; IPI with PAEP PMID:32296183; IPI with CTXN3 PMID:32296183; 2 more
- ATG4C: enables, IPI with HTT PMID:32814053
- CENPH: enables, IPI with KIF2C PMID:11092768; IPI with NDC80 PMID:15713649; IPI with CENPK PMID:24981860; IPI with MTAP PMID:25416956; 27 more
- TJP3: enables, IPI with CFTR PMID:17110338; IPI with UBN1 PMID:18823282; IPI with UniProtKB:K9N5R3 PMID:33864728; IPI with GRID2IP PMID:36115835; 50 more
- GALR1: enables, IPI with GAL PMID:23597562; IPI with GAL PMID:25691535; IPI with SNAPC5 PMID:32296183; IPI with RAMP1 (occurs in plasma membrane) PMID:39083597; 1 more
- GPRC5B: enables, IPI with RAMP1 (occurs in plasma membrane) PMID:39083597; IPI with RAMP3 (occurs in plasma membrane) PMID:39083597
- DCPS: enables, IPI with NDOR1 PMID:16140270; IPI with KPNA5 PMID:32296183; IPI with KPNA6 PMID:32296183; IPI with KPNA2 PMID:32296183
- UBXN8: enables, IPI with VCP PMID:18775313; IPI with VCP PMID:21949850; IPI with SYVN1 PMID:21949850; IPI with VCP PMID:29997244; 8 more
- DMRTB1: enables, IPI with TOX PMID:32296183; IPI with TLE5 PMID:32296183; IPI with INCA1 PMID:32296183; IPI with KRTAP21-2 PMID:32296183; 4 more
- SENP5: enables, IPI with ESR1 PMID:21217774
- SLC9A5: enables, IPI with SCAMP2 PMID:19276089; IPI with RACK1 PMID:24006492
- DNMT3L: enables, IPI with HDAC1 PMID:12202768; IPI with RSL24D1 PMID:16189514; IPI with DNMT3A PMID:17713477; IPI with DNMT3A PMID:25383530; 3 more
- TNFRSF10D: enables, IPI with TNFSF10 PMID:20103630; IPI with TUFM PMID:32296183; IPI with HSBP1L1 PMID:32296183; IPI with LAT PMID:32296183; 23 more
- ECSIT: enables, IPI with NDUFAF1 PMID:17344420; IPI with ACAD9 PMID:20816094; IPI with APOE PMID:21163940; IPI with PSEN1 PMID:21163940; 18 more
- AEBP2: enables, IPI with HMBOX1 PMID:25416956; IPI with LDOC1 PMID:32296183; IPI with KRTAP10-8 PMID:32296183; IPI with HMBOX1 PMID:32296183; 4 more
- STX11: enables, IPI with SNAP25 PMID:16169070; IPI with SNAP23 PMID:16189514; IPI with SNAP25 PMID:16189514; IPI with STXBP2 PMID:19804848; 128 more
- CUEDC1: enables, IPI with SMURF2 PMID:15231748; IPI with LRRK2 PMID:24510904; IPI with LRRK2 PMID:29513927; IPI with NCK2 PMID:32296183; 7 more
- SHARPIN: enables, IPI with RNF31 PMID:21455173; IPI with RNF31 PMID:21455180; IPI with RBCK1 PMID:21455180; IPI with IKBKG PMID:21455180; 25 more
- TMPRSS11E: enables, IPI with UniProtKB:Q6FHY5 PMID:32296183
- COPB1: enables, IPI with UniProtKB:P03406 PMID:10199403; IPI with HLA-G PMID:11520457; IPI with HLA-G PMID:12582157; IPI with TRIM37 PMID:16189514; 16 more
- PRMT6 (protein arginine methyltransferase 6): enables, IPI with HMGA1 PMID:16157300; IPI with HMGA1 PMID:16293633; IPI with HMGA2 PMID:16293633; IPI with POLB PMID:16600869; 33 more
- CIAO3: enables, IPI with CIAO1, CIAO2B PMID:23585563; IPI with MMS19 PMID:23585563; IPI with MMS19, CIAO2B PMID:23585563
- BKGD: enables, IPI with TRIP13 PMID:16189514; IPI with TRIP13 PMID:19060904; IPI with VAC14 PMID:25416956; IPI with SSX2IP PMID:25416956; 17 more
- TMEM178B: enables, IPI with MPDZ PMID:36115835; IPI with DLG4 PMID:36115835; IPI with APBA1 PMID:36115835; IPI with TJP1 PMID:36115835; 16 more
- RHOU: enables, IPI with PAK1 PMID:14521508; IPI with NCK2 PMID:15350535; IPI with PAK1 PMID:15350535; IPI with NCK2 PMID:16752908; 6 more
- TEKT4: enables, IPI with MAGEA4 PMID:16189514; IPI with IKZF3 PMID:21516116; IPI with ATG5 PMID:25416956; IPI with TADA2A PMID:25416956; 112 more
- TUBD1: enables, IPI with CCT6B PMID:33961781
- PILRB (paired immunoglobin like type 2 receptor beta): enables, IPI with PTPN6 PMID:10660620
- TLR8: enables, IPI with UNC93B1 (occurs in cytoplasm; occurs in plasma membrane) PMID:22164301; IPI with UNC93B1 (occurs in cytoplasm; occurs in plasma membrane) PMID:33961781
- FARP1: enables, IPI with PIH1D1 PMID:32296183
- CTSH: enables, IPI with CST3 PMID:15127951; IPI with CST7 (part of dendritic cell) PMID:22365146; IPI with DYNC1H1 PMID:32814053; IPI with ATN1 PMID:32814053; 4 more
- MITF: enables, IPI with TFEB PMID:15507434; IPI with TFE3 PMID:15507434; IPI with SUMO1 PMID:15507434; IPI with SOX9 PMID:20530484; 3 more
- CSNK1E: enables, IPI with DVL1 PMID:11425858; IPI with UniProtKB:O70239 PMID:11425858; IPI with APC PMID:11425858; IPI with PER1 PMID:15917222; 50 more
- PRKD1: enables, IPI with C1QBP PMID:10831594; IPI with ADAP1 PMID:12893243; IPI with MT2A (occurs in cytoplasm) PMID:14550308; IPI with CDH1 (occurs in cell junction) PMID:15695390; 6 more
- LAMTOR1: enables, IPI with RRAGB PMID:20381137; IPI with RRAGC PMID:20381137; IPI with RRAGD PMID:20381137; IPI with LAMTOR2 PMID:20381137; 48 more
- PSMA1: enables, IPI with PSMA2 (occurs in cytosolic proteasome complex) PMID:12376572; IPI with PSMA7 PMID:14733938; IPI with PSMA2 (occurs in cytosolic proteasome complex) PMID:14733938; IPI with PSMB2 PMID:14733938; 231 more
- ZC2HC1A: enables, IPI with SP100 PMID:25416956; IPI with LASP1 PMID:25416956; IPI with CASTOR1 PMID:25416956; IPI with CASTOR1 PMID:28514442; 9 more
- BAG3: enables, IPI with DAZAP2 PMID:16189514; IPI with HSPB8 PMID:16189514; IPI with SQSTM1 PMID:19229298; IPI with TINF2 PMID:21044950; 108 more
- EFNB1: enables, IPI with ERBB2 (occurs in membrane) PMID:22279592; IPI with ANKRD46 PMID:32296183; IPI with ERBB2 (occurs in membrane) PMID:33961781; IPI with EPHB2 PMID:33961781; 5 more
- FZD6: enables, IPI with SFRP1 PMID:10347172; IPI with SFRP1 PMID:1927703; IPI with ZNRF3 PMID:22575959; IPI with NPTX2 PMID:30833544; 3 more
- KRAS: enables, IPI with UniProtKB:Q04631 PMID:10673434; IPI with RASSF2 PMID:12732644; IPI with UniProtKB:Q04631 PMID:15451670; IPI with RAF1 PMID:20080631; 19 more
- CGN: enables, IPI with TJP1 PMID:11042084; IPI with TJP1 PMID:12023291; IPI with YWHAZ PMID:15161933; IPI with SFN PMID:15778465; 28 more
- ZNF704: enables, IPI with RECK PMID:32296183
- ZNF670: enables, IPI with MDFI PMID:19060904; IPI with CSNK2A2 PMID:21988832; IPI with SUV39H1 PMID:23455924; IPI with CCNDBP1 PMID:25416956; 23 more
- TERB2: enables, IPI with MAJIN (occurs in nuclear membrane; has input MAJIN) PMID:30718482; IPI with TERB1 (has input TERB1) PMID:30718482; IPI with MAJIN PMID:32296183
- ATP5MG: enables, IPI with SPRYD4 PMID:27499296; IPI with LAMP2 PMID:32814053; IPI with SH3GLB1 PMID:32814053
- SLCO1C1: enables, IPI with DLG1 PMID:24550280; IPI with SCRIB PMID:24550280; IPI with GRID2IP PMID:36115835; IPI with SDCBP PMID:36115835; 38 more
- ZNF613: enables, IPI with MTUS2 PMID:32296183; IPI with FHL5 PMID:32296183; IPI with KRTAP5-7 PMID:32296183; IPI with MDFI PMID:32296183; 1 more
- DNAJC19 (DnaJ heat shock protein family (Hsp40) member C19): enables, IPI with PAM16 PMID:19564938; IPI with PAM16 PMID:20053669
- FOSL1: enables, IPI with LDOC1 PMID:16189514; IPI with JUNB PMID:16189514; IPI with LDOC1 PMID:19060904; IPI with JUN PMID:20511396; 39 more
- PKIG: enables, IPI with DYNLL1 PMID:32296183; IPI with DYNLL2 PMID:32296183
- MCL1: enables, IPI with PMAIP1 (occurs in membrane) PMID:15901672; IPI with BAK1 (occurs in membrane) PMID:15901672; IPI with BCL2L11 PMID:16697956; IPI with BID PMID:16697956; 59 more
- KCNK13: enables, IPI with KCNK12 PMID:25148687
- MAGEC2: enables, IPI with TP53 PMID:20864041; IPI with UBE2H PMID:20864041; IPI with TRIM28 (occurs in nucleus) PMID:20864041; IPI with TRIM28 (occurs in nucleus) PMID:21277283; 9 more
- ERMP1 (endoplasmic reticulum metallopeptidase 1): enables, IPI with SLC22A23 PMID:32296183; IPI with BSCL2 PMID:32296183; IPI with CLDN5 PMID:32296183; IPI with PEX12 PMID:32296183; 32 more
- MUTYH: enables, IPI with MSH6 PMID:11801590; IPI with AGTRAP PMID:25416956
- WASHC2C: enables, IPI with WASHC1 PMID:19922874; IPI with FKBP15 PMID:22070227; IPI with VPS35 PMID:23331060; IPI with UniProtKB:Q9QZ88 PMID:23331060; 6 more
- YWHAB: enables, IPI with CDC25B PMID:10713667; IPI with HDAC4 PMID:10958686; IPI with CBL PMID:11157475; IPI with UniProtKB:Q63572 PMID:11555644; 200 more
- C6orf47 (chromosome 6 open reading frame 47): enables, IPI with MEST PMID:32296183; IPI with RABAC1 PMID:32296183; IPI with SELENOK PMID:32296183
- SLC15A5: enables, IPI with SCRIB PMID:24550280; IPI with SCRIB PMID:30126976; IPI with PDZK1 PMID:30126976; IPI with GRID2IP PMID:36115835; 37 more
- SNX31: enables, IPI with LZTS2 PMID:25416956; IPI with VPS26C, CCDC22, CCDC93, VPS35L PMID:28892079; IPI with GOPC PMID:32296183; IPI with NRBP1 PMID:32296183
- SOD1 (superoxide dismutase 1): enables, IPI with CCS PMID:12968035; IPI with UniProtKB:P16014 PMID:16369483; IPI with UniProtKB:P26339 PMID:16369483; IPI with UniProtKB:P20029 PMID:16595634; 88 more
- USP30: enables, IPI with RHBDD2 PMID:32296183; IPI with ATXN1 PMID:32814053
- KRABD4: enables, IPI with PRKAB2 PMID:32296183; IPI with LMO1 PMID:32296183; IPI with LMO3 PMID:32296183; IPI with PRPF40A PMID:32814053; 7 more
- INPP5F: enables, IPI with STAT3 PMID:25476455
- PMP22: enables, IPI with P2RX7 PMID:12107182; IPI with PEX19 PMID:14709540; IPI with KLRC1 PMID:25416956; IPI with SMIM3 PMID:25416956; 59 more
- MAML3: enables, IPI with NOTCH1 PMID:12370315
- ZNF48: enables, IPI with GOLGA6L9 PMID:32296183; IPI with TACC1 PMID:32296183; IPI with EIF3E PMID:32296183; IPI with TLE5 PMID:32296183; 16 more
- DNTT: enables, IPI with DNTTIP1 PMID:11473582; IPI with REL PMID:25416956; IPI with MEI4 PMID:32296183; IPI with TCF4 PMID:32296183
- THY1 (Thy-1 cell surface antigen): enables, IPI with ADGRE5 PMID:22210915; IPI with APP PMID:32814053; IPI with LCK PMID:7513706
- NLRP1: enables, IPI with NLRC4 PMID:11472070; IPI with CASP1 PMID:15107016; IPI with NLRC4 PMID:15107016; IPI with BCL2 PMID:17418785; 11 more
- AXL: enables, IPI with GAS6 PMID:16362042; IPI with GAS6 PMID:18760998; IPI with GAS6 PMID:20088931; IPI with HSP90AB1 PMID:22939624; 12 more
- PAIP2B: enables, IPI with PABPC1 PMID:16804161
- GTF2H2C: enables, IPI with GTF2H3 PMID:24981860; IPI with ERCC2 PMID:25416956; IPI with GTF2H3 PMID:25416956; IPI with DZIP3 PMID:25416956; 5 more
- VEPH1: enables, IPI with SCRIB PMID:30126976
- EFHC1 (EF-hand domain containing 1): enables, IPI with TCF4 PMID:25416956; IPI with REL PMID:25416956; IPI with EIF4ENIF1 PMID:25416956; IPI with IKZF3 PMID:25416956; 78 more
- RPE65: enables, IPI with CCT6B PMID:28514442; IPI with CCT6B PMID:33961781
- ATP6V1F: enables, IPI with ATP6V0D1 PMID:18752060; IPI with ATP6V0D2 PMID:18752060; IPI with ATP6V1D PMID:32296183; IPI with ATP6V1D PMID:33961781; 1 more
- GOLT1B: enables, IPI with SDCBP PMID:32296183; IPI with MUC1 PMID:32296183; IPI with SLC10A6 PMID:32296183; IPI with SHISAL2A PMID:32296183; 6 more
- HOXA7: enables, IPI with SDCBP PMID:32296183
- CCDC22 (CCC complex scaffolding subunit CCDC22): enables, IPI with CUL1 PMID:23563313; IPI with CUL3 PMID:23563313; IPI with COMMD6 PMID:23563313; IPI with COMMD7 PMID:23563313; 101 more
- ICOSLG: enables, IPI with ICOS PMID:11956294; IPI with ICOS PMID:16951355; IPI with ICOS PMID:32822567; IPI with ICOS PMID:35922511
- OAZ3: enables, IPI with AZIN2 PMID:17900240; IPI with AZIN1 PMID:25416956; IPI with ODC1 PMID:25416956; IPI with REL PMID:25416956; 22 more
- CAPN5: enables, IPI with STIP1 PMID:28514442; IPI with STIP1 PMID:33961781
- PLAT: enables, IPI with SERPINA5 PMID:10340997; IPI with UniProtKB:P43025 PMID:12694198; IPI with UniProtKB:Q04LZ5 PMID:24196407; IPI with SERPINE1 PMID:2503541; 2 more
- SYNRG: enables, IPI with APPBP2 PMID:25416956; IPI with APPBP2 PMID:32296183; IPI with AFTPH PMID:33961781
- TNFSF13: enables, IPI with TNFRSF13B PMID:10956646; IPI with SGTB PMID:32296183; IPI with APP PMID:32814053; IPI with TNFRSF13B PMID:35922511
- RASSF3 (Ras association domain family member 3): enables, IPI with STK4 PMID:20920251; IPI with STK3 PMID:20920251; IPI with STK4 PMID:23455922; IPI with STK3 PMID:23455922; 21 more
- SLBP (stem-loop histone mRNA binding protein): enables, IPI with TNPO3 PMID:15829567; IPI with UPF1 PMID:16086026; IPI with LSM1 PMID:18172165; IPI with MIF4GD PMID:23286197; 2 more
- LINC00526: enables, IPI with TRIM27 PMID:25416956; IPI with TRIM23 PMID:25416956; IPI with TLE5 PMID:25416956; IPI with KRT31 PMID:25416956; 3 more
- SYNJ2BP: enables, IPI with DLL1 PMID:24025447; IPI with DLL4 PMID:24025447; IPI with DLL4 (occurs in plasma membrane) PMID:24025447; IPI with USHBP1 PMID:25416956; 47 more
- PRAMEF10: enables, IPI with AIP PMID:28514442; IPI with AIP PMID:33961781
- FASTKD4: enables, IPI with CALCOCO2 PMID:25416956; IPI with AGTRAP PMID:25416956; IPI with FAM9B PMID:25416956; IPI with MAL2 PMID:25416956; 21 more
- SMLR1: enables, IPI with BSCL2 PMID:25416956
- CADM2: enables, IPI with CADM1 PMID:32822567
- DIPK1A: enables, IPI with HTT PMID:32814053
- CDC42EP3: enables, IPI with LRRK2 PMID:24947832; IPI with LRRK2 PMID:29513927; IPI with COPE PMID:32296183
- PTCD3: enables, IPI with MRPS15 PMID:19427859; IPI with LNX2 PMID:21516116; IPI with UniProtKB:P19712-PRO_0000038050 PMID:24965446; IPI with LNX2 PMID:29892012; 2 more
- FHIP2A: enables, IPI with HOOK2 PMID:34882091
- DHRS7: enables, IPI with TMEM120A PMID:32296183; IPI with SACM1L PMID:32296183
- PORCN: enables, IPI with APOC4 PMID:32296183; IPI with CBARP PMID:32296183
- HLA-H: enables, IPI with HSPA8 PMID:29764935
- DUSP13B: enables, IPI with LMNA PMID:25416956; IPI with HOOK2 PMID:25416956; IPI with CARD9 PMID:25416956; IPI with CALCOCO1 PMID:25416956; 10 more
- JMJD7: enables, IPI with VAC14 PMID:25416956; IPI with DRG2 PMID:29915238; IPI with DRG1 PMID:29915238; IPI with HGS PMID:32296183; 17 more
- DOK1: enables, IPI with ERBB2 PMID:16273093; IPI with UniProtKB:Q9Q2G4 PMID:22190034; IPI with UniProtKB:Q9JIY2 PMID:22252131; IPI with SRMS PMID:23822091
- PDPK1: enables, IPI with AKT1 PMID:11438723; IPI with NPRL2 PMID:18616680; IPI with TBL2 PMID:20562859; IPI with PPP2R2B PMID:21075311; 10 more
- TMEM201: enables, IPI with EMD PMID:21610090; IPI with FRMD3 PMID:32296183; IPI with CYB5R3 PMID:32296183; IPI with EMD PMID:32296183; 18 more
- CCT6B: enables, IPI with ACTL6A PMID:28514442; IPI with RPE65 PMID:28514442; IPI with LOXL4 PMID:28514442; IPI with ACTL6A PMID:33961781; 5 more
- CNIH3: enables, IPI with LEUTX PMID:32296183; IPI with NEMP1 PMID:32296183; IPI with TMPRSS2 PMID:32296183; IPI with KCNN4 PMID:32296183; 22 more
- TRH: enables, IPI with LCN2 PMID:32296183; IPI with KCNIP4 PMID:32296183
- LMNA: enables, IPI with BNIP3L PMID:10381623; IPI with UniProtKB:P03247 PMID:10381623; IPI with NARF PMID:10514485; IPI with ALOX12 (occurs in nucleus) PMID:10727209; 124 more
- RASD1 (ras related dexamethasone induced 1): enables, IPI with TRIM37 PMID:25416956; IPI with MATR3 PMID:25416956; IPI with HNRNPK PMID:25416956; IPI with UniProtKB:Q15415 PMID:25416956; 28 more
- IGFBP1: enables, IPI with IGF1 PMID:16924115; IPI with IGF1 PMID:22578544; IPI with FAM20C PMID:26091039; IPI with UniProtKB:G5E9A7 PMID:32814053; 3 more
- CASP8: enables, IPI with PEA15 PMID:10442631; IPI with CASP8 PMID:10508784; IPI with CASP8 PMID:10508785; IPI with FASLG (occurs in CD95 death-inducing signaling complex) PMID:12198154; 93 more
- HSP90AA5P: enables, IPI with CDKL2 PMID:28514442; IPI with AURKB PMID:28514442; IPI with CDKL2 PMID:33961781; IPI with AURKB PMID:33961781
- DNAI2: enables, IPI with DNAAF5 PMID:25232951; IPI with DNAAF6 PMID:28176794
- SAXO6: enables, IPI with POC1A PMID:28514442; IPI with CCDC57 PMID:32296183; IPI with HOMER3 PMID:32296183; IPI with POC1A PMID:33961781
- CSNK1A1: enables, IPI with MDM4 PMID:16511560; IPI with MDM4 PMID:17110929; IPI with RIPK1 PMID:18067272; IPI with TUT1 PMID:18305108; 37 more
- SPRED2: enables, IPI with NBR1 PMID:19822672; IPI with ZDHHC17 PMID:24705354; IPI with TOP3B PMID:25416956; IPI with SPG21 PMID:25416956; 50 more
- MRPL23 (mitochondrial ribosomal protein L23): enables, IPI with PNMA1 PMID:25416956; IPI with CYSRT1 PMID:32296183; IPI with KRTAP1-1 PMID:32296183; IPI with KRTAP3-3 PMID:32296183
- RFX2: enables, IPI with RFX6 PMID:16189514; IPI with FOXJ1 PMID:25609649; IPI with FOXJ1 PMID:28514442; IPI with EYA2 PMID:32296183; 6 more
- UGT1A1: enables, IPI with UGT1A9 PMID:20610558; IPI with UGT1A1 PMID:20610558; IPI with UGT1A1 PMID:27025983; IPI with UGT1A9 PMID:27857056; 1 more
- DNMT3B: enables, IPI with SUMO1 PMID:11735126; IPI with UBE2I PMID:11735126; IPI with EED (occurs in nucleus) PMID:16357870; IPI with EZH2 (occurs in nucleus) PMID:16357870; 11 more
- TICRR: enables, IPI with TOPBP1 PMID:20080954; IPI with PCNA, MCM7, MCM2, DONSON PMID:28191891
- BCL2: enables, IPI with BCLAF1 PMID:10837489; IPI with BCL2L14 PMID:11054413; IPI with MOAP1 PMID:11060313; IPI with RTN4 PMID:11126360; 100 more
- STRIT1: enables, IPI with AQP12B PMID:32296183; IPI with BSCL2 PMID:32296183; IPI with GPR42 PMID:32296183; IPI with FFAR2 PMID:32296183; 41 more
- EXOSC9: enables, IPI with EXOSC4 (occurs in nucleus) PMID:12788944; IPI with EXOSC4 (occurs in nucleus) PMID:15231747; IPI with EXOSC4 (occurs in nucleus) PMID:20531386; IPI with SETX PMID:24105744; 4 more
- GNG7: enables, IPI with GNB5 PMID:25241761; IPI with GNB5 PMID:25733868; IPI with GORASP2 PMID:32296183
- ERGIC2: enables, IPI with EEF1A1 PMID:17980171; IPI with HSD17B2 PMID:28514442; IPI with ERGIC1, ERGIC3 PMID:31142615; IPI with ERGIC3 PMID:31142615; 2 more
- DEFB127: enables, IPI with TFEC PMID:25416956; IPI with CD79A PMID:32296183; IPI with AQP6 PMID:32296183; IPI with EBP PMID:32296183; 8 more
